PTCH1 (Homo sapiens): relations recorded in MSigDB transcription factor motif sets

PTCH1 has its expression controlled by ALX1; AR; CEBPB; CEBPD; DBP; DDIT3; E4F1; EGR1; EGR2; EGR3; FOXA1; FOXF2; FOXL1; FOXO1; FOXO3; FOXO4; LEF1; MAFG; MAX; MECOM; MEF2A; MEIS1; MIF; MYC; NF1.
PTCH1 has its expression controlled by NFE2L1; OR5I1; PAX2; PAX4; PAX8; POU3F2; RFX1; RUNX1; SMAD1; SOX5; SP1; SRF; STAT1; STAT2; STAT5A; TEAD1; TRAF4; VDR; ZEB1; ZIC1; ZIC2; ZIC3.